microRNA set: C1orf123
Species: Homo sapiens
Database: miEAA, miRTarBase mature

microRNAs (5):
hsa-miR-376a-5p hsa-miR-485-5p hsa-miR-205-5p hsa-miR-376a-3p hsa-miR-30e-5p
